# utilization of carbon source: decreased rate (glucose)

Organism: Saccharomyces cerevisiae S288C
Source: Saccharomyces Genome Database phenotype annotations

Genes whose perturbation gives this phenotype (84):
- MET18 (Met18p): null, systematic mutation set PMID:24721214
- MET28 (Met28p): null, systematic mutation set PMID:24721214
- SFP1 (zinc-coordinating transcription factor SFP1): null, systematic mutation set PMID:24721214
- SSN2 (Ssn2p): null, systematic mutation set PMID:24721214
- BNA3 (kynurenine--oxoglutarate transaminase): null, systematic mutation set PMID:24721214
- BER1 (Ber1p): null, systematic mutation set PMID:24721214
- CSE2 (Cse2p): null, systematic mutation set PMID:24721214
- PMT3 (dolichyl-phosphate-mannose-protein mannosyltransferase PMT3): null, systematic mutation set PMID:24721214
- MCT1: null, systematic mutation set PMID:24721214
- PEP5 (tethering complex subunit PEP5): null, systematic mutation set PMID:24721214
- VMA8 (H(+)-transporting V1 sector ATPase subunit D): null, systematic mutation set PMID:24721214
- ADH5 (alcohol dehydrogenase ADH5): null, systematic mutation set PMID:24721214
- SEC22 (SNAP receptor SEC22): null, systematic mutation set PMID:24721214
- UBX6 (Ubx6p): null, systematic mutation set PMID:24721214
- URA5 (orotate phosphoribosyltransferase URA5): null, systematic mutation set PMID:24721214
- BUR2 (Bur2p): null, systematic mutation set PMID:24721214
- YDJ1 (type I HSP40 co-chaperone YDJ1): null, systematic mutation set PMID:24721214
- MAL33 (transcription factor MAL33): null, systematic mutation set PMID:24721214
- YOL131W (uncharacterized protein): null, systematic mutation set PMID:24721214
- MDM35 (Mdm35p): null, systematic mutation set PMID:24721214
- UGO1 (mitofusin complex protein UGO1): null, systematic mutation set PMID:24721214
- UBP3 (mRNA-binding ubiquitin-specific protease UBP3): null, systematic mutation set PMID:24721214
- VPH2 (Vph2p): null, systematic mutation set PMID:24721214
- ANP1 (Anp1p): null, systematic mutation set PMID:24721214
- PEA2 (Pea2p): null, systematic mutation set PMID:24721214
- MET14 (adenylyl-sulfate kinase): null, systematic mutation set PMID:24721214
- TEC1 (Tec1p): null, systematic mutation set PMID:24721214
- YLR296W (uncharacterized protein): null, systematic mutation set PMID:24721214
- DAP1 (Dap1p): null, systematic mutation set PMID:24721214
- KRE6 (beta-glucan synthesis-associated protein KRE6): null, systematic mutation set PMID:24721214
- YDR442W: null, systematic mutation set PMID:24721214
- RXT2 (Rxt2p): null, systematic mutation set PMID:24721214
- FTR1 (high-affinity iron permease FTR1): null, systematic mutation set PMID:24721214
- SCO1 (Cu-binding protein SCO1): null, systematic mutation set PMID:24721214
- MIT1 (Mit1p): null, systematic mutation set PMID:24721214
- TSA2 (thioredoxin peroxidase TSA2): null, systematic mutation set PMID:24721214
- PET123 (mitochondrial 37S ribosomal protein mS26 PET123): null, systematic mutation set PMID:24721214
- NST1 (Nst1p): null, systematic mutation set PMID:24721214
- TDA4 (Tda4p): null, systematic mutation set PMID:24721214
- SIT4 (type 2A-related serine/threonine-protein phosphatase SIT4): null, systematic mutation set PMID:24721214
- GCV3 (glycine decarboxylase subunit H): null, systematic mutation set PMID:24721214
- TPD3 (protein phosphatase 2A structural subunit TPD3): null, systematic mutation set PMID:24721214
- YJL120W: null, systematic mutation set PMID:24721214
- VMA2 (H(+)-transporting V1 sector ATPase subunit B): null, systematic mutation set PMID:24721214
- SLM4 (Slm4p): null, systematic mutation set PMID:24721214
- MRPL11 (mitochondrial 54S ribosomal protein uL10m MRPL11): null, systematic mutation set PMID:24721214
- MRPS16 (mitochondrial 37S ribosomal protein bS16m MRPS16): null, systematic mutation set PMID:24721214
- HFL1 (Hfl1p): null, systematic mutation set PMID:24721214
- BUL1 (ubiquitin-ubiquitin ligase BUL1): null, systematic mutation set PMID:24721214
- ALD6 (aldehyde dehydrogenase (NADP(+)) ALD6): null, systematic mutation set PMID:24721214
- NPT1 (nicotinate phosphoribosyltransferase): null, systematic mutation set PMID:24721214
- ADK2 (adenylate kinase ADK2): null, systematic mutation set PMID:24721214
- YAF9 (YEATS domain-containing protein YAF9): null, systematic mutation set PMID:24721214
- ATP10 (Atp10p): null, systematic mutation set PMID:24721214
- ACO2 (aconitate hydratase ACO2): null, systematic mutation set PMID:24721214
- MND2 (Mnd2p): null, systematic mutation set PMID:24721214
- ARO2 (bifunctional chorismate synthase/riboflavin reductase): null, systematic mutation set PMID:24721214
- RTT101 (cullin RTT101): null, systematic mutation set PMID:24721214
- SPO73 (Spo73p): null, systematic mutation set PMID:24721214
- VPS45 (Vps45p): null, systematic mutation set PMID:24721214
- BRE5 (Bre5p): null, systematic mutation set PMID:24721214
- ARA1 (D-arabinose 1-dehydrogenase (NAD(P)(+)) ARA1): null, systematic mutation set PMID:24721214
- SNF2 (SWI/SNF catalytic subunit SNF2): null, systematic mutation set PMID:24721214
- DAN1 (Dan1p): null, systematic mutation set PMID:24721214
- ATP11 (Atp11p): null, systematic mutation set PMID:24721214
- HTA1 (histone H2A): null, systematic mutation set PMID:24721214
- REG1 (protein phosphatase regulator REG1): null, systematic mutation set PMID:24721214
- CDC73 (Cdc73p): null, systematic mutation set PMID:24721214
- SKI2 (SKI complex RNA helicase subunit SKI2): null, systematic mutation set PMID:24721214
- YJR114W: null, systematic mutation set PMID:24721214
- TFB5 (TFIIH complex subunit TFB5): null, systematic mutation set PMID:24721214
- GSC2 (1,3-beta-glucan synthase GSC2): null, systematic mutation set PMID:24721214
- YMC2 (organic acid transporter): null, systematic mutation set PMID:24721214
- CGI121 (Cgi121p): null, systematic mutation set PMID:24721214
- HRQ1 (ATP-dependent 3'-5' DNA helicase): null, systematic mutation set PMID:24721214
- BAS1 (Bas1p): null, systematic mutation set PMID:24721214
- YKR032W (uncharacterized protein): null, systematic mutation set PMID:24721214
- ZUO1 (zuotin): null, systematic mutation set PMID:24721214
- HXK2 (hexokinase 2): null, classical genetics, slower rate of glucose utilization in the null mutant relative to wt PMID:38697344
- SRB2 (Srb2p): null, systematic mutation set PMID:24721214
- IFA38 (ketoreductase): null, systematic mutation set PMID:24721214
- RTG2 (Rtg2p): null, systematic mutation set PMID:24721214
- GRR1 (SCF ubiquitin ligase complex subunit GRR1): null, systematic mutation set PMID:24721214
- AIM22 (putative lipoate--protein ligase): null, systematic mutation set PMID:24721214

Parent terms: is a utilization of carbon source: decreased rate
